Organism: Homo sapiens
Source: miEAA, GO Annotations indirect mature

microRNAs (44):
hsa-miR-484, hsa-let-7a-5p, hsa-miR-4524a-3p, hsa-miR-26b-5p, hsa-miR-30c-5p, hsa-miR-629-5p, hsa-miR-8055, hsa-miR-10a-5p, hsa-let-7b-5p, hsa-miR-4254, hsa-miR-29b-3p, hsa-miR-129-5p, hsa-miR-193b-3p, hsa-miR-30a-3p, hsa-miR-29a-3p, hsa-miR-193a-3p, hsa-miR-3074-5p, hsa-miR-4507, hsa-miR-375-3p, hsa-miR-29c-3p, hsa-miR-1182, hsa-miR-301a-3p, hsa-miR-378a-5p, hsa-miR-93-3p, hsa-miR-4790-5p,
hsa-miR-4524b-3p, hsa-miR-6864-3p, hsa-miR-6783-3p, hsa-miR-7152-5p, hsa-miR-4683, hsa-miR-3672, hsa-miR-6839-3p, hsa-miR-30b-5p, hsa-miR-3690, hsa-miR-6501-5p, hsa-miR-140-5p, hsa-miR-1270, hsa-miR-4423-5p, hsa-miR-3940-5p, hsa-miR-16-5p, hsa-miR-620, hsa-miR-744-3p, hsa-miR-4315, hsa-miR-1343-3p

microRNA set: negative regulation of MDA-5 signaling pathway (GO:0039534)
